GO term: side of membrane
Species: Canis lupus familiaris
Database: Gene Ontology annotations
Description: A cellular component consisting of one leaflet of a membrane bilayer and any protein embedded or anchored in it or attached to its surface.
Identifier: GO:0098552
Parent terms: is a cellular anatomical structure; part of membrane
Child terms with annotated genes: external side of plasma membrane (310); cytoplasmic side of membrane (151); lumenal side of membrane (18)
Aspect: cellular component
Further genes annotated only to more specific terms: 465
Evidence codes: IEA electronic annotation

Genes annotated directly (1):
- PTPRC (protein tyrosine phosphatase receptor type C): located in, IEA
